GO term: calcium, potassium:sodium antiporter activity
Species: Homo sapiens
Database: Gene Ontology annotations
Description: Enables the transfer of a solute or solutes from one side of a membrane to the other according to the reaction: Ca2+(in) + K+(in) + Na+(out) = Ca2+(out) + K+(out) + Na+(in).
Identifier: GO:0008273
Parent terms: is a calcium:sodium antiporter activity; is a solute:potassium antiporter activity
Aspect: molecular function
Evidence codes: EXP inferred from experiment; IBA biological aspect of ancestor; IDA direct assay; IEA electronic annotation; ISS sequence or structural similarity; NAS non-traceable author statement; TAS traceable author statement

Genes annotated directly (5):
- SLC24A1 (solute carrier family 24 member 1): enables, IDA PMID:26631410; NAS PMID:9478004; TAS; IEA; 2 more
- SLC24A5 (solute carrier family 24 member 5): enables, IDA PMID:18166528; IDA PMID:27093457; TAS; IBA; 1 more
- SLC24A3 (solute carrier family 24 member 3): enables, IDA PMID:26631410; TAS; ISS; IBA; 1 more
- SLC24A2 (solute carrier family 24 member 2): enables, IDA (occurs in plasma membrane) PMID:10662833; IDA PMID:18166528; IDA PMID:26631410; IDA PMID:27093457; 3 more
- SLC24A4 (solute carrier family 24 member 4): enables, EXP PMID:12379639; IDA PMID:26631410; TAS; IBA; 1 more
